Organism: Xenopus laevis
Source: Gene Ontology annotations
Aspect: biological process
Evidence codes: IEA electronic annotation

Genes annotated directly (2):
- ush1g.S (Usher syndrome 1G (autosomal recessive) S homeolog): acts upstream of or within, IEA
- ush1g.L (Usher syndrome 1G (autosomal recessive) L homeolog): acts upstream of or within, IEA

GO term: equilibrioception
The series of events required for an organism to receive an orientational stimulus, convert it to a molecular signal, and recognize and characterize the signal. Equilibrioception refers to a combination of processes by which an organism can perceive its orientation with respect to gravity. In animals, stimuli come from labyrinth system of the inner ears, monitoring the direction of motion; visual stimuli, with information on orientation and motion; pressure receptors, which tell the organism which body surfaces are in contact with the ground; and proprioceptive cues, which report which parts of the body are in motion.
Identifier: GO:0050957
Synonyms: sensory perception of orientation with respect to gravity
Parent terms: is a sensory perception; part of neuromuscular process controlling balance
